# long term depression

Organism: Homo sapiens
Source: Rat Genome Database Pathway Ontology annotations
Evidence codes: IEA electronic annotation; ISO sequence orthology

Long term depression is a weakening of a synapse that lasts hours to days. It results from either strong synaptic stimulation (as in the cerebellum) or to weak synaptic stimulation (as in the hippocampus), and engages several cascades.

Genes annotated directly (2):
- GSK3B (glycogen synthase kinase 3 beta): ISO PMID:17329210
- GRIN2A (glutamate ionotropic receptor NMDA type subunit 2A): ISO PMID:16904707; ISO PMID:17655746

Genes annotated directly: IEA from KEGG (69):
- PLA2G12B (phospholipase A2 group XIIB)
- PLA2G2A (phospholipase A2 group IIA)
- PRKG2 (protein kinase cGMP-dependent 2)
- IGF1 (insulin like growth factor 1)
- CRH (corticotropin releasing hormone)
- GRIA2 (glutamate ionotropic receptor AMPA type subunit 2)
- PLA2G2E (phospholipase A2 group IIE)
- CRHR1 (corticotropin releasing hormone receptor 1)
- PPP2R1A (protein phosphatase 2 scaffold subunit Aalpha)
- PLA2G12A (phospholipase A2 group XIIA)
- ARAF (A-Raf proto-oncogene, serine/threonine kinase)
- ITPR2 (inositol 1,4,5-trisphosphate receptor type 2)
- GNA11 (G protein subunit alpha 11)
- MAP2K1 (mitogen-activated protein kinase kinase 1)
- GRIA1 (glutamate ionotropic receptor AMPA type subunit 1)
- GRM1 (glutamate metabotropic receptor 1)
- PLA2G2F (phospholipase A2 group IIF)
- PRKCG (protein kinase C gamma)
- PLA2G10 (phospholipase A2 group X)
- PRKG1 (protein kinase cGMP-dependent 1)
- GRM5 (glutamate metabotropic receptor 5)
- MAPK3 (mitogen-activated protein kinase 3)
- PLA2G2C (phospholipase A2 group IIC)
- GNA13 (G protein subunit alpha 13)
- PRKCA (protein kinase C alpha)
- PLA2G6 (phospholipase A2 group VI)
- IGF1R (insulin like growth factor 1 receptor)
- BRAF (B-Raf proto-oncogene, serine/threonine kinase)
- GNAS (GNAS complex locus)
- PLCB2 (phospholipase C beta 2)
- RYR1 (ryanodine receptor 1)
- ITPR3 (inositol 1,4,5-trisphosphate receptor type 3)
- PLCB4 (phospholipase C beta 4)
- CACNA1A (calcium voltage-gated channel subunit alpha1 A)
- PLA2G1B (phospholipase A2 group IB)
- PLCB1 (phospholipase C beta 1)
- PLA2G3 (phospholipase A2 group III)
- PPP2R1B (protein phosphatase 2 scaffold subunit Abeta)
- HRAS (HRas proto-oncogene, GTPase)
- GNAI3 (G protein subunit alpha i3)
- MAP2K2 (mitogen-activated protein kinase kinase 2)
- PPP2CA (protein phosphatase 2 catalytic subunit alpha)
- PLA2G5 (phospholipase A2 group V)
- PRKCB (protein kinase C beta)
- GUCY1A1 (guanylate cyclase 1 soluble subunit alpha 1)
- GRIA3 (glutamate ionotropic receptor AMPA type subunit 3)
- GUCY1B1 (guanylate cyclase 1 soluble subunit beta 1)
- ITPR1 (inositol 1,4,5-trisphosphate receptor type 1)
- PLA2G4A (phospholipase A2 group IVA)
- GNAI1 (G protein subunit alpha i1)
- RAF1 (Raf-1 proto-oncogene, serine/threonine kinase)
- PPP2CB (protein phosphatase 2 catalytic subunit beta)
- GNA12 (G protein subunit alpha 12)
- NRAS (NRAS proto-oncogene, GTPase)
- GNAI2 (G protein subunit alpha i2)
- PLA2G4E (phospholipase A2 group IVE)
- GNAZ (G protein subunit alpha z)
- JMJD7-PLA2G4B (JMJD7-PLA2G4B readthrough)
- GNAQ (G protein subunit alpha q)
- PLCB3 (phospholipase C beta 3)
- KRAS (KRas proto-oncogene, GTPase)
- MAPK1 (mitogen-activated protein kinase 1)
- GNAO1 (G protein subunit alpha o1)
- PLA2G4B (phospholipase A2 group IVB)
- GUCY1A2 (guanylate cyclase 1 soluble subunit alpha 2)
- NOS1 (nitric oxide synthase 1)
- PLA2G2D (phospholipase A2 group IID)
- GRID2 (glutamate ionotropic receptor delta type subunit 2)
- LYN (LYN proto-oncogene, Src family tyrosine kinase)

Identifier: PW:0000061
Parent terms: part of excitatory synaptic transmission pathway
